Organism: Homo sapiens
Source: Blood transcription modules (Li and others, 2014)

Genes (11):
AKR1C3, FAH, GPAT3, IGFBP7, LPCAT2, MBOAT2, OSBPL1A, PLA2G4A, SLC40A1, ST3GAL6, SVIL

Module: glycerophospholipid metabolism (M114.1)
